Organism: Sus scrofa
Source: Gene Ontology annotations
Aspect: biological process
Evidence codes: IEA electronic annotation

Genes annotated directly (1):
- CSF1 (colony stimulating factor 1): involved in, IEA

GO term: positive regulation of macrophage colony-stimulating factor signaling pathway
Any process that activates or increases the frequency, rate or extent of macrophage colony-stimulating factor signaling pathway.
Identifier: GO:1902228
Synonyms: positive regulation of M-CSF signaling pathway; positive regulation of macrophage colony-stimulating factor signalling pathway; up regulation of M-CSF signaling pathway; up regulation of macrophage colony-stimulating factor signaling pathway; up regulation of macrophage colony-stimulating factor signalling pathway; up-regulation of M-CSF signaling pathway
Parent terms: is a positive regulation of cytokine-mediated signaling pathway; is a regulation of macrophage colony-stimulating factor signaling pathway
Regulates: positively regulates macrophage colony-stimulating factor signaling pathway
